Muscular Dystrophy, Duchenne
Homo sapiens, DisGeNET, all sources

UMLS: C0013264
Class: Disease or Syndrome

Score 0.3 or more (6):
DMD, TGFB1, LTBP4, CD4, CCL2, POSTN

Score 0.1 to 0.3 (14):
CTSS ADCY1 ADCY8 DAG1 DOCK1 MSTN OTC PTPN1 SPP1 UTRN RGS6 XYLT1 SHKBP1 LINC02694

Score below 0.1, mostly text-mined (355):
ACE, GK, MB, BEST1, MMP9, TTN, CCN2, MMP2, SSPN, TNF, ADIPOQ, MIR206, ACTB, NR0B1, G6PD, GH1, LAMA2, NR3C2, NOS1, TNFRSF11B, PROM1, MIR21, PLF, AAVS1, AQP4,
AR, BGN, BMI1, CAPN2, CD38, DCN, FN1, GJA1, HPX, IL1B, IL6, NEB, PPARD, SGCA, SLN, SMN1, TIMP1, ELP1, FST, PART1, FSD1, FSD1L, ANGPT1, APC, APRT,
BMP4, BRCA1, BTF3P11, CA3, CAPN1, CAPN3, CAV3, CFTR, CLK1, CSF3, CYBB, GABPA, NR3C1, HLA-A, HLA-B, HTC2, IGF1, LGALS1, MFAP1, NFE2L2, NOS2, P2RX7, PDGFRA, PIK3C2A, PLAU,
RELA, SGCG, SMN2, SRY, SYT1, TIMP2, TLR4, TM7SF2, VEGFA, SLMAP, ST8SIA4, DYSF, KL, PLA1A, TPPP3, GORASP1, WNK1, DTNBP1, TUBB6, NLRP3, FAM168B, CMYA5, MIR29C, MIR31, MIR483,
CCR2, LINC01672, H3P14, SERPINA3, ACTG1, ACTG2, ACTN3, ACVR2B, ADM, PARP1, ADRB2, AGER, JAG1, AGT, BIRC2, APP, AQP1, ATP2A2, BCL2, BGLAP, CEACAM1, BRCA2, CAPNS1, CASP3, CASP4,
CASQ1, CD40, CD68, CDKN1C, CDKN3, CTSC, CHI3L1, CCR5, CNR1, CRK, MAPK14, VCAN, CTSB, CTSL, DFNX3, DHFR, SEPTIN1, DNAH8, DPEP1, DPP4, DTNB, E2F1, ELAVL2, EMD, ENO1,
ERBB2, ERG, ETFA, EZH2, F8, F9, FABP5, ACSL4, FKTN, FHL1, GDNF, GLB1, GLP1R, GPC1, GPX3, HIF1A, HIVEP1, HLA-C, HLA-DQA1, HLA-DRB1, HLA-E, HMOX1, HP, HPRT1, DNAJB2,
HSPG2, TNC, IFNA1, IFNA13, IFNG, IGF2R, IL10, IL17A, IDO1, INSR, ITGA6, ITGA4, ITGA5, ITGA7, ITPR1, ITPR3, KDR, LEP, LGALS3, LRPAP1, MAFD2, MAOA, MAOB, MAS1, MBL2,
CD46, MAP3K5, KITLG, MIF, MMP1, MMP7, MMP10, MRC1, MTR, MUC1, MYC, MYCL, MYD88, MYOD1, NCAM1, NF2, NFKB1, NGF, NOTCH1, NPC1, P2RX4, PAH, SERPINE1, PAX3, PAX7,
PDE4A, PITPNA, PITX2, PKD1, PLN, PLXNB1, PMP22, PPID, PRG2, PRKAA1, PRKAA2, PRKAB1, PRKCA, PRKCB, PRKCQ, MAPK1, TAS2R38, PTCH1, PTH, MOK, RET, RGS12, RYR1, S100B, CXCL11,
SELENOP, SGCD, SHOX, SNTA1, SOX9, ST14, TRBV20OR9-2, DYNLT3, TERF1, TERT, TGFA, TGFBR2, TGM2, THAS, THBS1, THBS4, TIMP3, TIMP4, TNNI3, VCAM1, VCL, VCP, VIM, WNT7A, AIMP2,
CCDC6, CMAHP, DENR, TNFSF11, PDE5A, TNFRSF11A, HAP1, IL33R, LARGE1, NOG, LIPG, GRAP2, FHL5, SDC3, HDAC9, PPIF, CARM1, AHSA1, ADAMTS5, CORO1A, ACOT7, TRIM32, KDM6B, SYNM, SYNE1,
SUN1, PANX1, SUN2, PAMR1, RNF19A, POLDIP2, FGF21, HPGDS, EIF3K, SGSM3, KLF15, EFEMP2, RMDN1, TLR7, TRPV2, PTRH2, SNTG1, RMDN3, SYBU, ASH1L, CCL28, NLN, RNF213, RAB40C, SCAF1,
MMEL1, TIPE2, ATAD1, PRRT2, PANX3, B4GALNT2, RBM45, MAGEB16, HJV, RMDN2, RAB40AL, H19, CPP, ACTBL2, FAM111B, MIRLET7C, MIR146A, MIR150, MIR200C, MIR30C1, MIR30C2, POTEKP, TRIM72, MIR499A, MIR486-1,
POTEM, MIR675, MUPP, COMMD3-BMI1, H3P47
